leukocyte adhesion deficiency 1
Mus musculus, Rat Genome Database disease ontology annotations

A leukocyte adhesion deficiency that has material basis in mutation of the ITGB2 gene on chromosome 21q22.3.

Identifier: DOID:0110910
Synonyms: LAD; LAD1; leukocyte adhesion deficiency type 1; leukocyte adhesion deficiency, type I; LFA1 immunodeficiency; lymphocyte function-associated antigen 1 immunodeficiency
Parent terms: is a leukocyte adhesion deficiency
Evidence codes: IAGP association of genotype and phenotype; ISO sequence orthology

Genes annotated directly (2):
- Itgb2 (integrin beta 2): IAGP from MouseDO; ISO from CTD; ISO from OMIM; 1 more | susceptibility, ISO PMID:20549317
- Fermt3 (fermitin family member 3): ISO PMID:19064721
